# BL2854 (MED18)

Organism: Homo sapiens
Source: Harmonizome dataset NURSA Protein Complexes
Set type: protein complex
Association: protein-protein complex associations by identification of protein in complex recovered using IP-MS
Measurement: protein complex by immuno-precipitation followed by mass spectrometry

Genes (142):
MED10, CLTCL1, PRKRA, HSPA5, RPL23A, HSPA2, POLDIP3, U2AF2, VIM, NACAD, ACTC1, H4C16, MED6, HSP90AB1, MATR3, ARAF, TUBB4B, TARDBP, IPO7, MED26, MED24, TUBB, ACTG2, MED16, RPL6,
CLTC, MKI67, ACTL6A, MED21, ACTB, TOP2A, RPL29, MED30, EPRS1, EIF4A2, ACTG1, CORO2A, RPS3, SNRNP200, VTA1, HSD17B4, SHKBP1, TUBA3E, KIF23, LYZ, MED29, HSPA1B, FN1, ELAVL1, DSP,
NOLC1, RAD18, RPS14, MED18, RPL13, DCD, TUBB2A, NUMA1, MED27, HNRNPD, MED1, TNN, HSPA6, LMNA, HNRNPA1, FLNA, PUF60, RPL27, PARP6, ALYREF, G6PD, ACTR2, BEND3, SHMT1, HSPA8,
PCBP2, RBMXL1, MED23, AHNAK, PCBP1, RPLP2, MED13, RPS8, TRIM21, RIF1, RPL19, MED14, TOP2B, MED12, MED8, HRNR, DIDO1, KCNRG, PTMS, UBQLN1, MED20, RUVBL1, BLTP3A, PEX5L, CDCA5,
MED17, TUBB6, ACACA, KCTD3, POLR2H, RPL10A, RPLP1, ACTBL2, MOB1A, MED22, PRKDC, EXOSC9, KIF4A, SHMT2, MED28, C4B, RACGAP1, DDB1, HNRNPC, HSPB1, SPACA7, SHCBP1, MED15, PABPC1, UBA52,
U2AF1, TASOR2, ARHGAP45, HNRNPR, CIZ1, TTC7B, CHMP5, RPS18, MED31, MDC1, TUBA1B, RPLP0, HNRNPM, MED4, CCNC, H2AC8, IRS2
